microRNA set: mir-1265
Species: Homo sapiens
Database: miEAA, miRBase Family precursor

microRNAs (1):
hsa-mir-1265
